Organism: Drosophila melanogaster
Source: Gene Ontology annotations
Aspect: biological process
Evidence codes: IBA biological aspect of ancestor; IEA electronic annotation; ISS sequence or structural similarity

Genes annotated directly (2):
- CG3792 (uncharacterized protein): involved in, ISS; IBA
- Mgat2 (Mannosyl (alpha-1,6-)-glycoprotein beta-1,2-N-acetylglucosaminyltransferase): involved in, IEA

Further genes annotated to more specific terms (5):
CG5171, CG5177, Pepck1, Pepck2, Tps1

GO term: oligosaccharide biosynthetic process
The chemical reactions and pathways resulting in the formation of oligosaccharides, molecules with between two and (about) 20 monosaccharide residues connected by glycosidic linkages.
Identifier: GO:0009312
Synonyms: oligosaccharide anabolism; oligosaccharide biosynthesis; oligosaccharide formation; oligosaccharide synthesis
Parent terms: is a oligosaccharide metabolic process; is a carbohydrate biosynthetic process
Child terms with annotated genes: disaccharide biosynthetic process (5)
